UBA5 (Homo sapiens): relations recorded in MSigDB transcription factor motif sets

UBA5 has its expression controlled by ELK1; ETS1; GABPB1; HAND1.